GO term: negative regulation of neutrophil aggregation
Species: Mus musculus
Database: Gene Ontology annotations
Description: Any process that stops, prevents or reduces the frequency, rate or extent of neutrophil aggregation.
Identifier: GO:2000429
Synonyms: negative regulation of neutrocyte aggregation; negative regulation of neutrophil leucocyte aggregation; negative regulation of neutrophilic leukocyte aggregation
Parent terms: is a negative regulation of leukocyte cell-cell adhesion; is a regulation of neutrophil aggregation
Regulates: negatively regulates neutrophil aggregation
Aspect: biological process
Evidence codes: NAS non-traceable author statement

Genes annotated directly (1):
- Gstp1 (glutathione S-transferase, pi 1): involved in, NAS PMID:18962899
